Organism: Homo sapiens
Source: Enrichr library Rummagene transcription factors
Set type: gene sets mined from supplementary tables of open-access papers
Resource: https://rummagene.com/

Genes (99):
PANK2, PEX11B, PDHA1, NME3, PPA2, OXSM, NT5DC3, OPA1, PC, NUDT19, PDP1, GATB, NT5M, OGDHL, PDSS1, PARL, PMPCA, PDP2, POLDIP2, NUDT2, POLG, PPIF, OMA1, PDK1, NUDT13,
PHB1, PARS2, PDPR, PARK7, NUDT8, PRODH2, PPTC7, NT5C, PHB2, PLA2G15, PACRG, PRDX5, NME6, PNPT1, OGG1, PCBD2, OPA3, PLPBP, PISD, OXNAD1, PINK1, PDE12, PHYH, NRDC, PDK4,
PRICKLE4, PTGES2, PCCB, PTCD2, OSGEPL1, OXR1, PRDX1, PCK2, PRSS35, PRDX6, PDK2, OCIAD1, PRODH, ECI2, PIGY, PDHB, PTCD3, OAT, PPM1K, PRDX2, PPOX, OXCT2, NT5C3A, PAK5, PSTK,
PDHA2, NTHL1, OGDH, OTC, PGS1, PDK3, POLG2, PITRM1, PREPL, PMPCB, PRELID2, OXA1L, PCCA, NNT, OXCT1, PDHX, NME4, PHYHIPL, POLRMT, PNKD, NUBPL, PDSS2, PRDX3, PRELID1

Set: PMC6422987-Table 1.XLSX-Sheet1-NME2 NME2
Study: PMC6422987
